FLUAZIFOP-BUTYL
Homo sapiens, DSigDB

Evidence: PubChem bioassay activity

Targets (3):
- AR (androgen receptor): Ratio Potency (uM) 2.10489 uM
- CYP19A1 (cytochrome P450 family 19 subfamily A member 1)
- NR3C1 (nuclear receptor subfamily 3 group C member 1)
